# T54-Hypothalamus Consensus

Organism: Rattus norvegicus
Source: Enrichr library MoTrPAC 2023
Set type: genes responding to endurance training in rat tissues
Resource: https://motrpac-data.org/

Genes (16):
Tpi1, Zswim8, Slc6a3, Cbln3, Slc10a4, Atp2b4, Heyl, Gpatch4, Plin4, Hsc70-ps2, Rpl37l1, Fkbp5, AABR07035375.1, Slc2a1, Ret, Neurod1
